Organism: Homo sapiens
Source: DisGeNET, all sources
Class: Congenital Abnormality

Score 0.1 to 0.3 (4):
GDF1, SIX3, NSDHL, STRA6

Score below 0.1, mostly text-mined (16):
C20orf181, APOE, DNASE1, EDN1, FGF10, IL16, REN, RFX4, SOAT1, PDE5A, RBM14, KANK2, CACYBP, TP53INP1, TSACC, RBM14-RBM4

Disease: Single Ventricle Defect
UMLS: C3274516
